# PLK1

Organism: Homo sapiens
Source: miEAA, miRTarBase mature

microRNAs (39):
- hsa-miR-3665
- hsa-miR-3150b-3p
- hsa-miR-505-5p
- hsa-miR-1322
- hsa-miR-6827-5p
- hsa-miR-5047
- hsa-miR-3686
- hsa-miR-6778-5p
- hsa-miR-10b-3p
- hsa-miR-2276-3p
- hsa-miR-22-3p
- hsa-miR-4689
- hsa-miR-16-5p
- hsa-miR-1224-3p
- hsa-miR-3120-3p
- hsa-miR-4708-3p
- hsa-miR-1301-3p
- hsa-miR-509-3-5p
- hsa-let-7e-5p
- hsa-miR-593-5p
- hsa-miR-4784
- hsa-miR-210-3p
- hsa-miR-3616-3p
- hsa-miR-92a-1-5p
- hsa-miR-874-3p
- hsa-miR-942-3p
- hsa-miR-6858-5p
- hsa-miR-155-5p
- hsa-miR-4660
- hsa-let-7b-5p
- hsa-miR-4779
- hsa-miR-296-5p
- hsa-miR-100-5p
- hsa-miR-183-5p
- hsa-miR-657
- hsa-miR-874-5p
- hsa-miR-877-5p
- hsa-miR-5189-3p
- hsa-miR-1233-5p
